cornification
Sus scrofa, Gene Ontology annotations

A type of programmed cell death that occurs in the epidermis, morphologically and biochemically distinct from apoptosis. It leads to the formation of corneocytes, i.e. dead keratinocytes containing an amalgam of specific proteins (e.g., keratin, loricrin, SPR and involucrin) and lipids (e.g., fatty acids and ceramides), which are necessary for the function of the cornified skin layer (mechanical resistance, elasticity, water repellence and structural stability).

Identifier: GO:0070268
Parent terms: is a programmed cell death; part of keratinization
Aspect: biological process
Evidence codes: IEA electronic annotation

Genes annotated directly: involved in, IEA (5):
CERS3, KRT1, TGM1, KRT2, KRT10
